# modified amino acid binding

Organism: Sus scrofa
Source: Gene Ontology annotations
Aspect: molecular function
Evidence codes: IEA electronic annotation; ISS sequence or structural similarity

Binding to a modified amino acid.

Genes annotated directly (1):
- DPEP1 (dipeptidase 1): enables, IEA; ISS

Genes annotated directly: enables, IEA (4):
- NOX4 (NADPH oxidase 4)
- MMUT (methylmalonyl-CoA mutase)
- MTHFR (methylenetetrahydrofolate reductase)
- CBS (cystathionine beta-synthase)

Further genes annotated to more specific terms (50):
OSBPL5, GRAMD1B, GAS6, ANXA5, ADGRB1, HAVCR1, TLN1, APPL2, F1SG22, ANXA10, GSDMD, OSBPL10, RS1, TRIM72, CPNE1, TIMD4, GSS, LOC102165484, MMACHC, ANXA13, FTCDNL1, FASN, TREM2, ANXA9, LANCL1,
C1QA, LOC100151870, GSTM3, OSBPL8, C1QC, CAVIN2, A0A286ZZS9, HSPA8, MARK1, MTHFS, KLHL17, SLC19A1, MGST2, ANXA1, ANXA2, MFGE8, THBS1, ANXA8, GSDMB, GSDMA, ANXA4, SYT5, SYT9, AXL, FTCD

Identifier: GO:0072341
Synonyms: amino acid derivative binding
Parent terms: is a binding
Child terms with annotated genes: phosphatidylserine binding (38); folic acid binding (4); phosphopantetheine binding (1); glutathione binding (5); L-DOPA binding (2)
